myo-inositol transport (GO:0015798)
Drosophila melanogaster, FlyEnrichr library GO Biological Process GeneRIF Predicted zscore

Set type: genes predicted for the term from their co-expression with genes already linked to it

Genes (68):
Sxl, Rh7, 5-HT1A, mGluR, dlg1, nSyb, inaE, Octalpha2R, RhoGAPp190, AGO1, rg, Nep3, fred, rl, nwk, Ace, unc-104, futsch, Nf1, Syt1, unc-13, Ten-a, 5-HT2B, wrd, Zyx,
Sema1a, ths, Alk, shi, Lrrk, Plc21C, Pc, Rtnl1, Nlg2, chn, Syn, Csp, Hs3st-A, wnd, EcR, Cow, CaMKII, fwe, CG3632, Lar, Sdc, Pur-alpha, Galphao, Actbeta, 2mit,
Shal, chico, Oamb, Nrx-1, side, CASK, aPKC, Syt4, bchs, mei-P26, Atg1, Eph, Gprk2, Rab3, ewg, Ephrin, PlexB, wit
